abdominal 5 ventral longitudinal muscle cell
Drosophila melanogaster, FlyBase phenotype annotations (phenotypic class, or the anatomical structure affected)

Any muscle cell (FBbt:00005074) that is part of some abdominal 5 ventral longitudinal muscle (FBbt:00058654).

Identifier: FBbt:00000846
Synonyms: A5 VL cell
Parent terms: is a A1-7 ventral longitudinal muscle cell; is a abdominal 5 longitudinal muscle cell; part of abdominal 5 ventral longitudinal muscle
Child terms with annotated genes: muscle cell of abdominal 5 ventral longitudinal muscle 1 (3); muscle cell of abdominal 5 ventral longitudinal muscle 2 (1); muscle cell of abdominal 5 ventral longitudinal muscle 3 (2); muscle cell of abdominal 5 ventral longitudinal muscle 4 (4)

Genes whose perturbation gives this phenotype (1):
- insc (inscuteable): insc<3> PMID:9347916

Further genes annotated to more specific terms (6):
Fas3, if, mys, numb, rho, Tig
